Organism: Caenorhabditis elegans
Source: WormEnrichr library GO Biological Process AutoRIF Predicted zscore
Set type: genes predicted for the term from their co-expression with genes already linked to it

Genes (200):
twf-2, mks-3, mec-8, F26E4.7, F53B3.5, che-2, scpl-3, sfrp-1, vab-3, egl-27, magu-2, K01A2.3, nhr-194, ceh-20, dpy-21, rin-1, pqn-41, bbs-9, Y105E8A.34, mig-38, C08F1.11, mab-20, F59B2.9, ZK792.7, F46H5.4,
osm-12, W03G11.4, rhgf-2, unc-6, ZK512.1, agr-1, unc-73, eyg-1, lntl-1, ptrg-1, magi-1, rgs-1, dgn-1, cutl-3, arrd-4, ceh-58, C17G1.5, rig-5, sdn-1, C03A3.1, dyf-7, ncx-3, cbp-1, ldb-1, lit-1,
ast-1, W04A8.4, let-19, tol-1, chd-7, unc-115, ncam-1, mig-10, ptp-3, sup-37, smp-1, F20C5.6, marc-4, F07A5.4, lim-7, miz-1, sup-12, elt-6, pxd-1, ceh-31, ttx-1, unc-5, osm-6, del-2, epc-1,
nhr-270, cdh-3, ceh-6, nlr-1, hbl-1, set-19, bath-38, nhr-56, zig-8, cutl-9, F33G12.6, ddr-2, nep-16, dip-2, T09B4.5, cls-3, fkb-7, C56G2.4, lrch-1, dma-1, nab-1, Y67D8C.9, prkl-1, hmr-1, afd-1,
K02E7.5, pqn-80, pha-4, lgl-1, Y110A2AL.4, coh-1, ttyh-1, dsh-1, mel-11, tlp-1, F59B2.8, hmp-1, lin-59, chts-1, F13E9.11, C44H9.7, dyf-18, F14B4.1, rig-1, F32D1.3, ptp-1, lron-11, nhr-44, dep-1, B0198.3,
egl-46, sor-1, C11H1.7, F57A8.1, spc-1, C34F6.9, ceh-34, faxc-1, C35E7.4, mapk-15, tsp-17, F52G3.1, asd-2, dpy-27, kal-1, ebax-1, igcm-4, jmjd-3.1, syd-2, T04F8.9, tctn-1, ifa-3, tbx-2, syg-1, madd-2,
din-1, nphp-1, unc-3, pac-1, zig-10, cdh-9, ten-1, fmi-1, C40A11.6, ces-1, R07E5.17, zfp-1, ZK287.1, hst-3.2, dmd-4, C05E11.3, set-20, zag-1, hch-1, eri-12, atf-6, arl-3, sax-3, sym-2, fbxb-101,
F25F8.1, syg-2, let-526, rga-2, F38B6.6, jbts-14, dyf-1, pros-1, ceh-22, gogo-1, dmd-5, daf-19, syd-9, wdr-60, nsy-4, egl-30, C16H3.3, plx-2, K09F5.6, flcn-1, mps-2, F47G4.4, cnt-2, rabr-1, F48E3.9

Gene set: negative regulation of Notch signaling pathway (GO:0045746)
